Gene set: SAND domain
Species: Homo sapiens
Database: Harmonizome dataset InterPro Predicted Protein Domain Annotations
Link: https://www.ebi.ac.uk/interpro/entry/IPR000770
Set type: protein domain
Association: protein-protein domain associations by sequence similarity to domain signatures
Measurement: association by computational motif search

Genes (8):
- AIRE (autoimmune regulator)
- DEAF1 (DEAF1 transcription factor)
- GMEB1 (glucocorticoid modulatory element binding protein 1)
- GMEB2 (glucocorticoid modulatory element binding protein 2)
- SP100 (SP100 nuclear body protein)
- SP110 (SP110 nuclear body protein)
- SP140 (SP140 nuclear body protein)
- SP140L (SP140 like nuclear body protein)
